# muscle cell fate specification (GO:0042694)

Organism: Danio rerio
Source: FishEnrichr library GO Biological Process GeneRIF Predicted zscore
Set type: genes predicted for the term from their co-expression with genes already linked to it

Genes (98):
- kdm6ba (lysine demethylase 6Ba)
- nolc1 (nucleolar and coiled-body phosphoprotein 1)
- hmcn2 (hemicentin 2)
- zeb1b (zinc finger E-box binding homeobox 1b)
- lamb1a (laminin subunit beta 1a)
- cers2b (ceramide synthase 2b)
- metap2b (methionyl aminopeptidase 2b)
- prpf8 (pre-mRNA processing factor 8)
- smo (smoothened, frizzled class receptor)
- hoxb1a (homeobox B1a)
- wnt5b (wingless-type MMTV integration site family, member 5b)
- notch1b (notch receptor 1b)
- foxc1a (forkhead box C1a)
- igf2bp1 (insulin like growth factor 2 mRNA binding protein 1)
- ror2 (receptor tyrosine kinase-like orphan receptor 2)
- efnb2b (ephrin B2b)
- amotl2a (angiomotin like 2a)
- cad (carbamoyl-phosphate synthetase 2, aspartate transcarbamylase, and dihydroorotase)
- stab2 (stabilin 2)
- tbx20 (T-box transcription factor 20)
- hes3 (hes family bHLH transcription factor 3)
- rock2a (rho-associated, coiled-coil containing protein kinase 2a)
- cdx4 (caudal type homeobox 4)
- krt8 (keratin 8)
- fbn3 (fibrillin 3)
- heatr1 (HEAT repeat containing 1)
- qkia (QKI, KH domain containing, RNA binding a)
- eng (endoglin)
- smarca4a (SWI/SNF related BAF chromatin remodeling complex subunit ATPase 4a)
- itga5 (integrin subunit alpha 5)
- foxa3 (forkhead box A3)
- plod1a (procollagen-lysine, 2-oxoglutarate 5-dioxygenase 1a)
- myh10 (myosin, heavy chain 10, non-muscle)
- gar1 (GAR1 ribonucleoprotein)
- pard6gb (par-6 family cell polarity regulator gamma b)
- slc16a1b (solute carrier family 16 member 1b)
- gata6 (GATA binding protein 6)
- sulf1 (sulfatase 1)
- msgn1 (mesogenin 1)
- hspb1 (heat shock protein family B (small) member 1)
- frem1b (Fras1 related extracellular matrix 1b)
- dld (deltaD)
- alcamb (activated leukocyte cell adhesion molecule b)
- ephb4b (eph receptor B4b)
- nucleolin (nucleolin multifunctional protein)
- fgf8a (fibroblast growth factor 8a)
- mttp (microsomal triglyceride transfer protein)
- ajuba (ajuba LIM protein)
- ewsr1a (EWS RNA binding protein 1a)
- cdh2 (cadherin 2, type 1, N-cadherin (neuronal))
- utp25 (UTP25 small subunit processor component)
- tpm4a (tropomyosin 4a)
- kdr (kinase insert domain receptor (a type III receptor tyrosine kinase))
- gli2b (GLI family zinc finger 2b)
- wls (Wnt ligand secretion mediator)
- cdkn1ca (cyclin dependent kinase inhibitor 1Ca)
- myf5 (myogenic factor 5)
- fgf3 (fibroblast growth factor 3)
- vclb (vinculin b)
- ephb4a (eph receptor B4a)
- ybx1 (Y box binding protein 1)
- nom1 (nucleolar protein with MIF4G domain 1)
- nog1 (noggin 1)
- trpv4 (transient receptor potential cation channel, subfamily V, member 4)
- lft1 (lefty1)
- fzd7a (frizzled class receptor 7a)
- cdh5 (cadherin 5)
- pes1 (pescadillo ribosomal biogenesis factor 1)
- greb1 (growth regulating estrogen receptor binding 1)
- sae1 (SUMO1 activating enzyme subunit 1)
- inppl1a (inositol polyphosphate phosphatase like 1a)
- dusp6 (dual specificity phosphatase 6)
- akap12b (A-kinase anchoring protein 12b)
- jam3b (junctional adhesion molecule 3b)
- her1 (hairy-related 1)
- yap1 (Yes1 associated transcriptional regulator)
- foxi1 (forkhead box i1)
- cyp2aa9 (cytochrome P450, family 2, subfamily AA, polypeptide 9)
- cemip2 (cell migration inducing hyaluronidase 2)
- her8a (hairy-related 8a)
- arf1 (ARF GTPase 1)
- mmp15b (matrix metallopeptidase 15b)
- flt4 (fms related receptor tyrosine kinase 4)
- akt2 (AKT serine/threonine kinase 2)
- meox1 (mesenchyme homeobox 1)
- dlc (deltaC)
- nkx2.7 (NK2 transcription factor related 7)
- sec31a (SEC31 homolog A, COPII coat complex component)
- lama1 (laminin subunit alpha 1)
- gpc4 (glypican 4)
- fbl (fibrillarin rRNA 2'-O-methyltransferase)
- crabp2b (cellular retinoic acid binding protein 2, b)
- egfl7 (EGF like domain multiple 7)
- vangl2 (VANGL planar cell polarity protein 2)
- gata5 (GATA binding protein 5)
- ism1 (isthmin 1)
- foxa2 (forkhead box A2)
- tmem88a (transmembrane protein 88 a)
